Organism: Homo sapiens
Source: miEAA, NPInter precursor

microRNAs (1):
- hsa-mir-150

microRNA set: RP11-620J15.1
